Organism: Caenorhabditis elegans
Source: Gene Ontology annotations
Aspect: molecular function
Evidence codes: IBA biological aspect of ancestor

Genes annotated directly (1):
- cdl-1 (Histone RNA hairpin-binding protein): enables, IBA

GO term: histone pre-mRNA stem-loop binding
Binding to a conserved stem-loop structure found in histone pre-mRNAs.
Identifier: GO:0071207
Parent terms: is a pre-mRNA binding
